positive regulation of tissue remodeling
Homo sapiens, Harmonizome dataset GO Biological Process Annotations 2023

Any process that activates or increases the frequency, rate, or extent of tissue remodeling. (Gene Ontology, GO_0034105)

Link: http://amigo.geneontology.org/amigo/term/GO_0034105
Set type: biological process
Association: gene-biological process associations from curated gene annotations
Measurement: association by literature curation

Genes (10):
IL12B, IL15, IL18, IL2, IL21, IL23A, NRG1, ROCK1, ROCK2, TMBIM1
